Organism: Homo sapiens
Source: Harmonizome dataset Pathway Commons Protein-Protein Interactions
Set type: interacting protein
Association: protein-protein associations from low-throughput or high-throughput protein-protein interaction data
Measurement: association by data aggregation

Genes (33):
UBC, MYO1E, EZR, ASB6, FH, ALDH1B1, TBCE, TWF2, TBCB, UBR7, ATIC, HNF4A, YWHAE, SUMO1, H2AZ1, SUMO2, ISOC1, LIG4, UBA6, PDIA4, AHCY, PRCP, PYGL, MCTS1, PTMA,
TRNT1, GNPDA1, PLPBP, ASNS, MC1R, CAPNS1, PYGB, RAD23A

Set: OGFOD1
2-oxoglutarate and iron-dependent oxygenase domain containing 1.  (NCBI Entrez Gene Database, 55239)
Link: http://www.ncbi.nlm.nih.gov/gene/55239
